Organism: Rattus norvegicus
Source: Rat Genome Database disease ontology annotations
Evidence codes: ISO sequence orthology

Genes annotated directly (1):
- Casr (calcium-sensing receptor): ISO from CTD; ISO from ClinVar PMID:12241879

Disease: Autosomal Dominant Hypocalcemia, with Bartter Syndrome
Identifier: DOID:9007257
Synonyms: autosomal dominant hypocalcemia 1, with Bartter syndrome
Parent terms: is a autosomal dominant hypocalcemia 1; is a Bartter disease
